regulation of T-helper cell differentiation
Homo sapiens, Harmonizome dataset GO Biological Process Annotations 2025

Any process that modulates the frequency, rate or extent of T-helper cell differentiation. (Gene Ontology, GO_0045622)

Link: http://amigo.geneontology.org/amigo/term/GO:0045622
Set type: biological process
Association: gene-biological process associations from curated gene annotations
Measurement: association by literature curation

Genes (7):
BATF, HLA-DRA, HLA-DRB1, IL27, IRF4, RC3H1, RNASEH2A
